Organism: Homo sapiens
Source: miRecords validated targets

Validated targets (1):
- FZD6 (frizzled class receptor 6): PMID 21887698

microRNA: mmu-miR-194
